Organism: Arabidopsis thaliana
Source: miEAA, GO Annotations indirect mature

microRNAs (4):
ath-miR398a-3p, ath-miR398b-3p, ath-miR398c-3p, ath-miR408-3p

microRNA set: apoplast (GO:0048046)
